Keratoderma
Homo sapiens, DisGeNET, all sources

UMLS: C0022579
Class: Congenital Abnormality

Score below 0.1, mostly text-mined (24):
SNAP29 DSP DSG1 GJB2 KRT1 VPS33B FECH KRT6A KRT16 PIK3CA PIK3CB PIK3CD PIK3CG TCF4 TGM1 VDR GJB6 KANK2 MBTPS2 ERVK-6 PERP KRT6C NIPAL4 ERVK-32
